GO term: P-body
Species: Saccharomyces cerevisiae S288C
Database: Gene Ontology annotations
Description: A focus in the cytoplasm where mRNAs may become inactivated by decapping or some other mechanism. Protein and RNA localized to these foci are involved in mRNA degradation, nonsense-mediated mRNA decay (NMD), translational repression, and RNA-mediated gene silencing.
Identifier: GO:0000932
Synonyms: cytoplasmic mRNA processing body; P body
Parent terms: is a cytoplasmic ribonucleoprotein granule
Aspect: cellular component
Evidence codes: IBA biological aspect of ancestor; IDA direct assay; IEA electronic annotation; IMP mutant phenotype; NAS non-traceable author statement

Genes annotated directly (45):
- AAG1 (TORC1-signaling effector AAG1): located in, IDA PMID:23222640
- BRE5 (Bre5p): located in, IDA PMID:23222640
- CCR4 (CCR4-NOT core exoribonuclease subunit CCR4): located in, IDA PMID:18611963
- DCP1 (Dcp1p): is active in, IBA | located in, IDA PMID:12730603; IMP PMID:12730603; IDA PMID:23509072; IEA
- DCP2 (decapping enzyme complex catalytic subunit): is active in, IBA | located in, IDA PMID:12730603; IDA (existence overlaps cellular response to stress) PMID:23509072; IEA
- DCS1 (5'-(N(7)-methyl 5'-triphosphoguanosine)-(mRNA) diphosphatase): is active in, IBA | located in, IDA PMID:16963086; IEA
- DCS2 (5'-(N(7)-methyl 5'-triphosphoguanosine)-(mRNA) diphosphatase): is active in, IBA | located in, IDA PMID:16963086; IEA
- DHH1 (DExD/H-box ATP-dependent RNA helicase DHH1): is active in, IBA | located in, IDA PMID:12730603; IDA PMID:18611963; IDA PMID:20368989; IEA
- EBS1 (Ebs1p): located in, IDA PMID:17984081; IEA
- EDC3 (Edc3p): is active in, IBA | located in, IDA PMID:15020463; IEA
- GIS2 (mRNA-binding translational activator GIS2): located in, IDA PMID:23222640; IDA PMID:23285195
- HEK2 (Hek2p): located in, IDA PMID:20953064; IDA PMID:23222640; IEA
- HRR25 (serine/threonine protein kinase HRR25): located in, IDA PMID:29915153
- HSP31 (glutathione-independent methylglyoxalase): located in, IDA PMID:24706893; IEA
- HSP32 (glutathione-independent methylglyoxalase family protein): located in, IDA PMID:24706893; IEA
- IGO1 (phosphatase regulator): located in, IDA PMID:20471941
- LSM1 (Lsm1p): is active in, IBA | located in, IDA PMID:12730603; IMP PMID:12730603; IDA PMID:18611963; IEA
- LSM2 (Sm-like protein LSM2): located in, IDA PMID:12730603; IDA PMID:18611963
- LSM3 (U4/U6-U5 snRNP complex subunit LSM3): is active in, IBA | located in, IDA PMID:12730603
- LSM4 (U6 snRNA complex subunit LSM4): is active in, IBA | located in, IDA PMID:12730603; IDA PMID:18611963
- LSM5 (RNA-binding protein LSM5): located in, IDA PMID:12730603
- LSM6 (U4/U6-U5 snRNP complex subunit LSM6): is active in, IBA | located in, IDA PMID:12730603; IDA PMID:18611963
- LSM7 (Sm-like protein LSM7): located in, IDA PMID:12730603
- MKT1 (Mkt1p): located in, IDA PMID:24970865
- MRN1 (Mrn1p): located in, IDA PMID:23222640
- NGR1 (Ngr1p): located in, IDA PMID:16885161
- NST1 (Nst1p): located in, IDA (existence starts and ends during cellular response to glucose starvation; existence starts and ends during G1 to G0 transition) PMID:34347506
- PAT1 (deadenylation-dependent mRNA-decapping factor PAT1): is active in, IBA | located in, IDA PMID:12730603; IMP PMID:12730603; IEA
- PBY1 (putative tubulin tyrosine ligase): is active in, IBA | located in, IDA PMID:17307817; IEA
- POP2 (CCR4-NOT core DEDD family RNase subunit POP2): is active in, IBA | located in, IDA PMID:18611963
- PSP1 (Psp1p): located in, IDA PMID:23222640
- PSP2 (Psp2p): located in, IDA PMID:23222640; IEA
- PUB1 (Pub1p): located in, IDA PMID:23222640; IEA
- RPB4 (DNA-directed RNA polymerase II subunit RPB4): located in, NAS PMID:15591044; IDA PMID:16357218; IEA
- RPB7 (DNA-directed RNA polymerase II subunit RPB7): located in, NAS PMID:15591044; IDA PMID:17875743; IEA
- SBP1 (Sbp1p): located in, IDA PMID:16782896; IDA (existence overlaps cellular response to glucose starvation) PMID:23222640; IEA
- SCD6 (Scd6p): is active in, IBA | located in, IDA PMID:22284680; IEA
- SSD1 (mRNA-binding translational repressor SSD1): is active in, IBA | located in, IDA PMID:19962308; IDA PMID:21339329
- TIF4631 (translation initiation factor eIF4G): located in, IDA PMID:23222640; IEA
- TIF4632 (translation initiation factor eIF4G): located in, IDA PMID:23222640; IEA
- TPK2 (cAMP-dependent protein kinase catalytic subunit TPK2): located in, IDA PMID:22899713
- TPK3 (cAMP-dependent protein kinase catalytic subunit TPK3): located in, IDA PMID:22899713
- VTS1 (Vts1p): is active in, IBA | located in, IDA PMID:18469165; IEA
- WHI3 (mRNA-binding protein WHI3): located in, IDA PMID:24386402
- XRN1 (chromatin-binding exonuclease XRN1): located in, IDA PMID:12730603; IMP PMID:12730603; IDA PMID:25811606; IEA

Genes annotated directly: located in, IEA (6):
GBP2, HRB1, HSP33, SNO4, SUS1, TIS11

Genes annotated directly: is active in, IBA (7):
CAF40 CDC39 JSN1 NOT3 NOT5 PAN2 PUF2

Complexes and other annotated entities (5):
- DCS1-DCS2 regulator of decapping scavenger complex: located in, IDA PMID:16963086
- LSM1-7 complex: located in, IDA PMID:12730603
- LSM1-7-PAT1 complex: located in, IDA PMID:12730603
- RNA decapping complex, DCP1-DCP2: located in, IDA PMID:12730603
- RPB4-RPB7 subcomplex: located in, NAS PMID:15591044
